Disease: autosomal recessive intellectual developmental disorder 66
Species: Danio rerio
Database: Alliance of Genome Resources disease annotations
Description: An autosomal recessive intellectual developmental disorder that is characterized by delayed speech development, neuropsychiatric symptoms, and relatively normal life span and that has material basis in homozygous mutation in the C12ORF4 gene on chromosome 12p13.
Identifier: DOID:0081227
Synonyms: INTELLECTUAL DISABILITY, AUTOSOMAL RECESSIVE 66; mental retardation, autosomal recessive 66; MRT66
Parent terms: is a autosomal recessive intellectual developmental disorder
Evidence codes: IEA electronic annotation

Associated genes (1):
- ferry3 (FERRY endosomal RAB5 effector complex subunit 3): implicated via orthology, IEA based on FERRY3 (Hsa)
